# glucose import (GO:0046323)

Organism: Mus musculus
Source: miEAA, GO Annotations indirect mature

microRNAs (48):
- mmu-miR-706
- mmu-miR-544-3p
- mmu-miR-1199-5p
- mmu-miR-124-3p
- mmu-miR-200b-3p
- mmu-miR-466e-3p
- mmu-miR-200c-3p
- mmu-miR-9-5p
- mmu-miR-10b-5p
- mmu-miR-297b-3p
- mmu-miR-155-5p
- mmu-miR-17-5p
- mmu-miR-10a-5p
- mmu-miR-344d-3p
- mmu-miR-410-3p
- mmu-miR-15a-5p
- mmu-miR-339-5p
- mmu-miR-29a-3p
- mmu-miR-344e-3p
- mmu-miR-327
- mmu-miR-329-3p
- mmu-miR-298-5p
- mmu-miR-141-3p
- mmu-miR-709
- mmu-miR-665-3p
- mmu-miR-804
- mmu-let-7b-5p
- mmu-miR-106b-5p
- mmu-miR-223-3p
- mmu-miR-876-5p
- mmu-miR-466a-3p
- mmu-miR-301b-3p
- mmu-miR-467g
- mmu-miR-19b-3p
- mmu-miR-142a-5p
- mmu-miR-20a-5p
- mmu-miR-3089-5p
- mmu-miR-340-5p
- mmu-miR-24-3p
- mmu-miR-466d-3p
- mmu-miR-5101
- mmu-miR-1954
- mmu-miR-466i-3p
- mmu-miR-669m-3p
- mmu-miR-466n-3p
- mmu-miR-1195
- mmu-miR-324-3p
- mmu-miR-362-3p
